microRNA set: Zfp953
Species: Mus musculus
Database: miEAA, miRTarBase mature

microRNAs (5):
mmu-miR-5128, mmu-miR-692, mmu-miR-684, mmu-miR-3057-5p, mmu-miR-5130
